Organism: Rattus norvegicus
Source: Gene Ontology annotations
Aspect: molecular function
Evidence codes: EXP inferred from experiment; IBA biological aspect of ancestor; IDA direct assay; IEA electronic annotation; ISO sequence orthology; ISS sequence or structural similarity; TAS traceable author statement

Genes annotated directly (6):
- Slc4a10 (solute carrier family 4 member 10): enables, IDA PMID:20566632; IBA; IEA; ISO
- Slc4a4 (solute carrier family 4 member 4): enables, IDA PMID:10648705; IDA PMID:10837348; TAS PMID:11788449; IDA PMID:9486238; 4 more
- Slc4a5 (solute carrier family 4 member 5): enables, ISS; IBA; ISO
- Slc4a7 (solute carrier family 4 member 7): enables, IDA PMID:10850716; IDA PMID:14673192; IDA PMID:15075186; EXP PMID:15718246; 3 more
- Slc4a8 (solute carrier family 4 member 8): enables, IBA; IEA; ISO
- Slc4a9 (solute carrier family 4 member 9): enables, ISS; IBA; ISO

GO term: sodium:bicarbonate symporter activity
Enables the transfer of a solute or solutes from one side of a membrane to the other according to the reaction: Na+(out) + HCO3-(out) = Na+(in) + HCO3-(in).
Identifier: GO:0008510
Synonyms: sodium:hydrogencarbonate symporter activity
Parent terms: is a solute:sodium symporter activity; is a monoatomic cation:bicarbonate symporter activity
